Compounds and their targets, Probes & Drugs
Organism: Homo sapiens

PD136018: ERBB2 (covalent; biochemical pActivity 6.14); EGFR (covalent; biochemical pActivity 6.4)
PD136038: ERBB2 (covalent; biochemical pActivity 6.2); EGFR (covalent; biochemical pActivity 6.3)
PD136042: ERBB2 (covalent; biochemical pActivity 6.27); EGFR (covalent; biochemical pActivity 6.44)
PD136012: ERBB2 (covalent; biochemical pActivity 6.3); EGFR (covalent; biochemical pActivity 6.46)
PD168197: ERBB2 (covalent; biochemical pActivity 6.32); EGFR (covalent; biochemical pActivity 8.56)
PD135726: ERBB2 (covalent; biochemical pActivity 6.39); EGFR (covalent; biochemical pActivity 6.79)
PD136002: ERBB2 (covalent; biochemical pActivity 6.41); EGFR (covalent; biochemical pActivity 6.85)
PD135884: ERBB2 (covalent; biochemical pActivity 6.42); EGFR (covalent; biochemical pActivity 6.1; cellular pActivity 6.1)
PD136001: ERBB2 (covalent; biochemical pActivity 6.55); EGFR (covalent; biochemical pActivity 6.78)
PD135727: ERBB2 (covalent; biochemical pActivity 6.57); EGFR (covalent; biochemical pActivity 6.47)
PD168201: ERBB2 (covalent; biochemical pActivity 6.58); EGFR (covalent; biochemical pActivity 6.81)
PD136011: ERBB2 (covalent; biochemical pActivity 6.64); EGFR (covalent; biochemical pActivity 6.59)
PD136041: ERBB2 (covalent; biochemical pActivity 6.71); EGFR (covalent; biochemical pActivity 6.46)
PD136022: ERBB2 (covalent; biochemical pActivity 6.74); EGFR (covalent; biochemical pActivity 6.35)
PD135885: ERBB2 (covalent; biochemical pActivity 6.74); EGFR (covalent; biochemical pActivity 7.05; cellular pActivity 7.05)
PD134732: ERBB2 (covalent; biochemical pActivity 6.74); EGFR (covalent; biochemical pActivity 7.19)
PD135051: ERBB2 (covalent; biochemical pActivity 6.75); EGFR (covalent; biochemical pActivity 7.21)
PD135728: ERBB2 (covalent; biochemical pActivity 6.79); EGFR (covalent; biochemical pActivity 6.71)
PD135055: ERBB2 (covalent; biochemical pActivity 6.79); EGFR (covalent; biochemical pActivity 7.01)
PD136034: ERBB2 (covalent; biochemical pActivity 6.81); EGFR (covalent; biochemical pActivity 7.39)
PD168195: ERBB2 (covalent; biochemical pActivity 6.83); EGFR (covalent; biochemical pActivity 9.03)
PD136023: ERBB2 (covalent; biochemical pActivity 6.88); EGFR (covalent; biochemical pActivity 6.95)
PD134730: ERBB2 (covalent; biochemical pActivity 6.91); EGFR (covalent; biochemical pActivity 7.02)
PD135044: ERBB2 (covalent; biochemical pActivity 6.91); EGFR (covalent; biochemical pActivity 7.23)
PD136759: ERBB2 (covalent; biochemical pActivity 6.91); EGFR (covalent; biochemical pActivity 8.66)
PD134734: ERBB2 (covalent; biochemical pActivity 6.93); EGFR (covalent; biochemical pActivity 7.19)
PD135054: ERBB2 (covalent; biochemical pActivity 6.95); EGFR (covalent; biochemical pActivity 7.07)
PD135724: ERBB2 (covalent; biochemical pActivity 6.98); EGFR (covalent; biochemical pActivity 7.01)
PD135053: ERBB2 (covalent; biochemical pActivity 7.07); EGFR (covalent; biochemical pActivity 7.15)
PD135698: ERBB2 (covalent; biochemical pActivity 7.08); EGFR (covalent; biochemical pActivity 7.38)
PD136009: ERBB2 (covalent; biochemical pActivity 7.08); EGFR (covalent; biochemical pActivity 7.47)
PD168200: ERBB2 (covalent; biochemical pActivity 7.08); EGFR (covalent; biochemical pActivity 8.81)
PD136007: ERBB2 (covalent; biochemical pActivity 7.11); EGFR (covalent; biochemical pActivity 7.19)
PD135692: ERBB2 (covalent; biochemical pActivity 7.12); EGFR (covalent; biochemical pActivity 7.0)
PD135050: ERBB2 (covalent; biochemical pActivity 7.14); EGFR (covalent; biochemical pActivity 7.24)
PD135694: ERBB2 (covalent; biochemical pActivity 7.16); EGFR (covalent; biochemical pActivity 7.62)
PD136037: ERBB2 (covalent; biochemical pActivity 7.19); EGFR (covalent; biochemical pActivity 6.73)
PD136039: ERBB2 (covalent; biochemical pActivity 7.21); EGFR (covalent; biochemical pActivity 7.64)
PD136025: ERBB2 (covalent; biochemical pActivity 7.23); EGFR (covalent; biochemical pActivity 7.11)
PD134727: ERBB2 (covalent; biochemical pActivity 7.28); EGFR (covalent; biochemical pActivity 7.7)
